non-arteritic anterior ischemic optic neuropathy
Rattus norvegicus, Rat Genome Database disease ontology annotations

An anterior ischemic optic neuropathy that is characterized by near-complete vision loss caused by acute ischemic damage to the optic nerve due to non-inflammatory small vessel disease.

Identifier: DOID:0050864
Synonyms: NAION; non-arteritic AION; non-arteritic anterior ischaemic optic neuropathy; nonarteritic anterior ischaemic optic neuropathy; nonarteritic anterior ischemic optic neuropathy
Parent terms: is a anterior ischemic optic neuropathy
Evidence codes: ISO sequence orthology

Genes annotated directly (7):
- Ace (angiotensin I converting enzyme): onset, ISO PMID:21633717
- Crp (C-reactive protein): ISO PMID:15206651
- F5 (coagulation factor V): ISO PMID:15043529
- Gp1ba (glycoprotein Ib platelet subunit alpha): ISO from OMIM; ISO from ClinVar PMID:10089893
- Itgb3 (integrin subunit beta 3): susceptibility, ISO PMID:20162297
- Mthfr (methylenetetrahydrofolate reductase): susceptibility, ISO PMID:20162297
- Ntrk2 (neurotrophic receptor tyrosine kinase 2): treatment, ISO PMID:30273053
